neurodevelopmental disorder with cardiomyopathy, spasticity, and brain abnormalities
Caenorhabditis elegans, Alliance of Genome Resources disease annotations

An mitochondrial metabolism disease characterized by global neurodevelopmental delay, severely impaired intellectual development, poor overall growth, spasticity of the lower limbs resulting in gait difficulties, and progressive hypertrophic cardiomyopathy or cardiac developmental anomalies that has material basis in homozygous or compound heterozygous mutation in the SHMT2 gene on chromosome 12q13.3.

Identifier: DOID:0070543
Synonyms: NEDCASB; SHMT2-RELATED CONDITION
Parent terms: is a cardiomyopathy; is a autosomal recessive disease; is a mitochondrial metabolism disease; is a Neurodevelopmental Disorders; is a Muscle Spasticity; is a amino acid metabolic disorder
Evidence codes: IEA electronic annotation

Associated genes (1):
- mel-32 (Serine hydroxymethyltransferase): implicated via orthology, IEA based on SHMT2 (Hsa)
